RALOXIFENE HYDROCHLORIDE
Homo sapiens, Harmonizome dataset DGIdb Drug Targets 2026

Link: https://dgidb.org/results?searchType=drug&searchTerms=RALOXIFENE HYDROCHLORIDE
Set type: drug
Association: protein-drug associations by data aggregation and curation
Measurement: association by data aggregation

Genes (50):
ZNF423, IL6ST, UGT1A8, AOX1, IL6R, GHRL, P4HB, TSHB, GPER1, GNRH1, PLAT, ESR2, COMT, UBE2N, UGT1A1, TERT, GBA1, IL1B, ESR1, IGF1R, PRL, RACGAP1, NR1H4, RXRA, PTGS2,
THPO, MPHOSPH8, PIK3CG, PPARD, NR3C1, PPARG, PIK3CA, CBX1, BAZ2B, CYP2C19, VDR, KCNH2, ATXN2, IDH1, CYP1A2, KDM4A, CYP2D6, ALDH1A1, GMNN, CYP3A4, HSD17B10, MAPT, TP53, EHMT2, AR
